Gene list: FBXO36-IT1
Species: Homo sapiens
Database: Enrichr library lncHUB lncRNA Co-Expression
Set type: genes whose expression correlates most with the named gene across public RNA-seq samples
Resource: https://amp.pharm.mssm.edu/lnchub/

Genes (100):
USP17L7, INO80D, ZNF808, ANKRD12, PBOV1, ZNF814, TMPPE, ZNF586, TNRC6B, SPDYE9, KMT2A, DENND1B, ARID1B, HELZ, ALMS1, ZNF717, SPDYE16, UBN2, ARID2, ZNF417, LRRC37A, BAZ2B, NUTM2G, ZNF445, SPDYE2,
NBPF14, SPATA31G1, BPTF, SPDYE6, USP17L2, NBPF10, SPDYE2B, OR1L6, TRIM66, BIRC6, NBPF19, AGO3, NOTCH2NLA, ASB14, ZNF460, ZNF81, ARL17A, OCLM, TAS2R3, DUX4, ZNF782, STH, LHX4, ARL17B, TET2,
DCDC1, USF3, ANKRD61, ADAM20, ZNF236, KANSL1, MYSM1, NPIPB5, PHC3, ATAD2B, VPS13B, SPDYE1, SPDYE21, ZBED6, BTBD18, EBLN2, BDP1, CCDC7, HMBOX1, ZBTB37, CD160, ZNF26, ANKRD36, MGA, POTEC,
GCNT7, TSSK4, ZNF619, GARIN6, SHPRH, NKTR, ULK4, PRRC2C, SPDYE5, SMG1, GPR52, KMT2D, KMT2C, TYW5, ZNF852, OR13G1, POU5F2, ANKRD36B, RPAP2, RBM15, KIF27, ZNF587B, LRRC37A2, RC3H1, ASH1L
